microRNA set: mannose metabolic process (GO:0006013)
Species: Mus musculus
Database: miEAA, GO Annotations indirect mature

microRNAs (5):
mmu-miR-1188-5p, mmu-miR-466d-5p, mmu-miR-466i-5p, mmu-miR-466l-5p, mmu-miR-466k
